GO term: purine nucleotide metabolic process
Species: Aspergillus nidulans FGSC A4
Database: Gene Ontology annotations
Description: The chemical reactions and pathways involving a purine nucleotide, a compound consisting of nucleoside (a purine base linked to a deoxyribose or ribose sugar) esterified with a phosphate group at either the 3' or 5'-hydroxyl group of the sugar.
Identifier: GO:0006163
Synonyms: purine nucleotide metabolism
Parent terms: is a nucleotide metabolic process; is a purine-containing compound metabolic process
Child terms with annotated genes: purine nucleotide biosynthetic process (60); purine nucleotide catabolic process (26); NADP+ metabolic process (27); purine ribonucleotide metabolic process (66); purine deoxyribonucleotide metabolic process (2); NAD+ metabolic process (20); cyclic purine nucleotide metabolic process (2)
Aspect: biological process
Evidence codes: IEA electronic annotation

Genes annotated directly (2):
- ANIA_08203 (glutamine-dependent NAD(+) synthetase): involved in, IEA
- ANIA_10188 (guanylate kinase): involved in, IEA

Further genes annotated to more specific terms (113):
- adB (adenylosuccinate synthase)
- ade1 (bifunctional aminoimidazole ribotide synthase/glycinamide ribotide synthase)
- ade13 (adenylosuccinase ADE13)
- adk1 (adenylate kinase ADK1)
- AN10233
- ANIA_00240 (sedoheptulose-7-phosphate:D-glyceraldehyde-3-phosphate transaldolase TAL1)
- ANIA_00252 (F1F0 ATP synthase subunit gamma)
- ANIA_00259 (adenylate kinase ADK2)
- ANIA_00285 (6-phosphogluconolactonase)
- ANIA_00495 (formyltetrahydrofolate deformylase)
- ANIA_00943 (F1F0 ATP synthase subunit g)
- ANIA_01202 (protein ndxA)
- ANIA_01271 (arylformamidase)
- ANIA_01396 (glycerol-3-phosphate dehydrogenase GUT2)
- ANIA_01523 (F1F0 ATP synthase subunit alpha)
- ANIA_01745 (nicotinamide/nicotinic acid mononucleotide adenylyltransferase)
- ANIA_01888 (class II fructose-bisphosphate aldolase)
- ANIA_01965 (ribose phosphate diphosphokinase subunit prs2)
- ANIA_02013 (uncharacterized protein)
- ANIA_02180 (protein xprF)
- ANIA_02272 (adenosine kinase)
- ANIA_02315 (F1F0 ATP synthase subunit beta)
- ANIA_02334 (class II fructose-bisphosphate aldolase)
- ANIA_02378 (putative NAD binding Rossmann fold oxidoreductase)
- ANIA_02440 (ribose-5-phosphate isomerase RKI1)
- ANIA_02583 (glyceraldehyde-3-phosphate dehydrogenase (phosphorylating) gpdC)
- ANIA_02638 (hexokinase hxkB)
- ANIA_02858 (Gfo/Idh/MocA family protein)
- ANIA_02875 (fructose-bisphosphate aldolase FBA1)
- ANIA_02999 (isocitrate dehydrogenase (NADP(+)) idpA)
- ANIA_03059 (protein pgmA)
- ANIA_03169 (ribose phosphate diphosphokinase subunit prs3)
- ANIA_03223 (6-phosphofructo-1-kinase)
- ANIA_03331 (uncharacterized protein)
- ANIA_03431 (nicotinate-nucleotide diphosphorylase (carboxylating))
- ANIA_03626 (phosphoribosylaminoimidazole carboxylase ADE2)
- ANIA_03641 (gluconokinase gukA)
- ANIA_03954 (NADP(+)-dependent, decarboxylating phosphogluconate dehydrogenase)
- ANIA_04255 (hexokinase hxkC)
- ANIA_04439 (nicotinamide-nucleotide adenylyltransferase)
- ANIA_04464 (purine biosynthesis protein purH)
- ANIA_04739 (phosphoribosylaminoimidazolesuccinocarboxamide synthase)
- ANIA_04927 (ATP synthase subunit H)
- ANIA_05425 (Gfo/Idh/MocA family protein)
- ANIA_05908 (protein tpiB)
- ANIA_05984 (putative NAD binding Rossmann fold oxidoreductase)
- ANIA_06037 (glucose-6-phosphate isomerase)
- ANIA_06113 (uncharacterized protein)
- ANIA_06232 (H(+)-transporting V1 sector ATPase subunit B)
- ANIA_06251 (polyphosphatase DDP1)
- ANIA_06287 (F1F0 ATP synthase subunit 5)
- ANIA_06325 (putative pyrimidine 5'-nucleotidase)
- ANIA_06490 (purine-nucleoside phosphorylase)
- ANIA_06631 (F1F0 ATP synthase subunit d)
- ANIA_06711 (ribose phosphate diphosphokinase subunit PRS1)
- ANIA_06824 (putative NAD+ kinase)
- ANIA_06993 (xanthine phosphoribosyltransferase)
- ANIA_07115 (RelA/SpoT domain-containing protein)
- ANIA_07353 (Gfo/Idh/MocA family protein)
- ANIA_07588 (ribulose-phosphate 3-epimerase RPE1)
- ANIA_07666 (putative NAD+ kinase Utr1)
- ANIA_08021 (protein vmaA)
- ANIA_08022 (uncharacterized protein)
- ANIA_08121 (phosphoribosylformylglycinamidine synthase)
- ANIA_08204 (NAD(+) diphosphatase)
- ANIA_08551 (transketolase family protein)
- ANIA_08785 (citrin)
- ANIA_08792 (uncharacterized protein)
- ANIA_08837 (NADH kinase POS5)
- ANIA_08872 (uncharacterized protein)
- ANIA_08935 (transketolase family protein)
- ANIA_09083 (adenine phosphoribosyltransferase APT1)
- ANIA_09116 (nicotinate phosphoribosyltransferase)
- ANIA_09402 (uncharacterized protein)
- ANIA_09443 (uncharacterized protein)
- ANIA_10032 (F1F0 ATP synthase subunit delta)
- ANIA_10047 (uncharacterized protein)
- ANIA_10096 (NUDIX hydrolase)
- ANIA_10172 (putative mitochondrial 2-oxodicarboxylate carrier protein)
- ANIA_10476 (putative IMP dehydrogenase)
- ANIA_10626 (F0F1 ATP synthase subunit alpha)
- ANIA_10753 (phosphoribosylglycinamide formyltransferase)
- ANIA_10837 (amidophosphoribosyltransferase)
- ANIA_11238 (uncharacterized protein)
- ANIA_11303 (ATP synthase subunit e)
- ANIA_11444 (F1F0 ATP synthase subunit i)
- ANIA_11499 (ATP synthase subunit epsilon family protein)
- ANIA_11543 (ATP19 family protein)
- ANIA_11565 (F1F0 ATP synthase subunit f)
- ANID_20004 (hypothetical protein)
- ANID_20010 (ATP synthase subunit 6)
- ANID_20017 (ATP synthase subunit 9)
- atp4 (F1F0 ATP synthase subunit 4)
- atp8
- atp9
- BNA1
- bna4 (kynurenine 3-monooxygenase)
- bna5-1 (kynureninase)
- bna5-2
- creA (transcription factor creA)
- cyaA
- enoA
- gpdA (glyceraldehyde 3-phosphate dehydrogenase GpdA)
- gsdA
- gua1 (GMP synthase (glutamine-hydrolyzing))
- hxkA
- isn1 (IMP 5'-nucleotidase)
- pdeA (3',5'-cyclic-nucleotide phosphodiesterase PDE1)
- pgkA (phosphoglycerate kinase pgkA)
- pkiA
- swoH
- tktA (transketolase TKL1)
- tpiA
